# SU-14813

Organism: Homo sapiens
Source: DGIdb

Targets (5):
- FGFR1 (fibroblast growth factor receptor 1): inhibitor; GuideToPharmacology
- FLT1 (fms related receptor tyrosine kinase 1): inhibitor; GuideToPharmacology
- KDR (kinase insert domain receptor): inhibitor; GuideToPharmacology
- KIT (KIT proto-oncogene, receptor tyrosine kinase): inhibitor; GuideToPharmacology
- PDGFRB (platelet derived growth factor receptor beta): inhibitor; GuideToPharmacology
